Organism: Homo sapiens
Source: GenCC gene-disease validity submissions

Genes (2):
- BMPR1B (bone morphogenetic protein receptor type 1B): supportive (autosomal recessive, Orphanet) PMID:26105076
- GDF5 (growth differentiation factor 5): supportive (autosomal recessive, Orphanet) PMID:16222676

Disease: acromesomelic dysplasia 2B
Identifier: MONDO:0009231
